GO term: leukotriene biosynthetic process
Species: Bos taurus
Database: Gene Ontology annotations
Description: The chemical reactions and pathways resulting in the formation of leukotriene, a pharmacologically active substance derived from a polyunsaturated fatty acid, such as arachidonic acid.
Identifier: GO:0019370
Synonyms: leukotriene anabolism; leukotriene biosynthesis; leukotriene formation; leukotriene synthesis
Parent terms: is a leukotriene metabolic process; is a icosanoid biosynthetic process
Child terms with annotated genes: leukotriene A4 biosynthetic process (1)
Aspect: biological process
Evidence codes: IBA biological aspect of ancestor; IEA electronic annotation; ISS sequence or structural similarity

Genes annotated directly (6):
- MGST2 (microsomal glutathione S-transferase 2): involved in, ISS; IBA
- ALOX5AP (arachidonate 5-lipoxygenase activating protein): involved in, IBA
- ALOX5 (arachidonate 5-lipoxygenase): involved in, IEA
- LTC4S (leukotriene C4 synthase): involved in, IEA; IBA
- LTA4H (leukotriene A4 hydrolase): involved in, ISS; IBA
- MGST3 (microsomal glutathione S-transferase 3): involved in, IEA
